Pericarditis
Homo sapiens, Enrichr library GeDiPNet 2023

Set type: genes associated with a disease
Resource: http://gedipnet.bicnirrh.res.in/

Genes (33):
- HLA-DRB1 (major histocompatibility complex, class II, DR beta 1)
- CTLA4 (cytotoxic T-lymphocyte associated protein 4)
- MIF (macrophage migration inhibitory factor)
- PMM2 (phosphomannomutase 2)
- FCGR2A (Fc gamma receptor IIa)
- NOD2 (nucleotide binding oligomerization domain containing 2)
- IL12A (interleukin 12A)
- DNASE1 (deoxyribonuclease 1)
- HLA-DPA1 (major histocompatibility complex, class II, DP alpha 1)
- FCGR2B (Fc gamma receptor IIb)
- HLA-DPB1 (major histocompatibility complex, class II, DP beta 1)
- CCR1 (C-C motif chemokine receptor 1)
- MEFV (MEFV innate immunity regulator, pyrin)
- STAT4 (signal transducer and activator of transcription 4)
- HLA-B (major histocompatibility complex, class I, B)
- IL6 (interleukin 6)
- KLRC4 (killer cell lectin like receptor C4)
- IL12A-AS1 (IL12A antisense RNA 1)
- PTPN22 (protein tyrosine phosphatase non-receptor type 22)
- IL23R (interleukin 23 receptor)
- ERAP1 (endoplasmic reticulum aminopeptidase 1)
- TLR4 (toll like receptor 4)
- PRG4 (proteoglycan 4)
- PRTN3 (proteinase 3)
- HBA2 (hemoglobin subunit alpha 2)
- TREX1 (three prime repair exonuclease 1)
- UBAC2 (UBA domain containing 2)
- HBA1 (hemoglobin subunit alpha 1)
- IL10 (interleukin 10)
- TNFRSF1A (TNF receptor superfamily member 1A)
- C4A (complement C4A (Chido/Rodgers blood group))
- LACC1 (laccase domain multifunctional purine nucleosidase 1)
- FAS (Fas cell surface death receptor)
